Organism: Mus musculus
Source: miEAA, miRTarBase mature

microRNAs (8):
mmu-miR-34c-5p, mmu-miR-466f-3p, mmu-miR-466h-3p, mmu-miR-466q, mmu-miR-467f, mmu-miR-669c-3p, mmu-miR-709, mmu-miR-9-5p

microRNA set: Atf1
